EJM
Homo sapiens, Enrichr library DepMap WG CRISPR Screens Broad CellLines 2019

Set type: genes whose CRISPR knockout reduces the fitness of a cancer cell line
Resource: https://depmap.org/

Genes (421):
AAAS, ABCB10, ABHD17A, ACAD9, ACADS, ACD, ACLY, ACSL3, ADNP, ADSS2, AGTR1, AKT2, ALAS1, ALG12, AMBRA1, AMFR, ANKRD12, AOC3, AP1B1, AP2A1, AP4S1, APC, API5, AQP10, AREL1,
ARHGAP11B, ARHGAP23, ARID1A, ARID3A, ARL5C, ARPP19, ATF1, ATG4D, ATIC, ATP10A, ATP1B3, ATP6V0A1, ATP6V0D1, ATP6V0E1, ATXN2L, AZIN1, B3GNT3, BOLA2, BORCS8, BRAP, BRD2, BRIP1, BRPF1, C19orf25, C1orf56,
CAB39, CAD, CAMKK2, CAMLG, CARM1, CARS2, CBFB, CBLN1, CCDC32, CCDC78, CCL5, CCNC, CCNE2, CCNP, CCS, CD101, CD164, CDH24, CDK8, CDKL2, CDYL, CEACAM6, CEP55, CHKA, CHP1,
CHTOP, CHUK, CHURC1, CIAO2A, CIT, CLPS, CLPX, CNP, COA5, CORO1A, COX18, COX6A1, CPEB4, CRAMP1, CRYBA1, CSPG4, CYB5B, CYP4F11, DAZAP1, DDN, DESI1, DHX29, DIP2B, DIRAS3, DLD,
DLST, DMKN, DNAJB6, DNMT1, DPM1, DPM3, DPPA5, DPY30, DUOX2, DUSP22, EBI3, EED, EFR3A, EIF4EBP1, EMC2, EMC6, EP300, EPC2, FADD, FAM181A, FAM219A, FBN3, FBXO11, FCGR1BP, FITM2,
FOXN4, FPGS, FURIN, GAPVD1, GART, GAS2L2, GCSH, GEMIN2, GET4, GFPT1, GGNBP2, GGT1, GIGYF1, GLRX3, GNPNAT1, GOLGA6B, GOLGA6L6, GOLGA8N, GPAT2, GPAT4, GPATCH1, GPATCH8, GPHRA, GSTM2, GZMH,
H2AC14, H2BC18, H2BC21, H2BC3, H4C12, HERC2, HERPUD1, HLA-A, HNRNPD, HNRNPUL2, HPCAL4, HSD11B1L, HSD3B1, HSPA8, IDH3A, IFNA13, IKZF3, IL31, IL6ST, INTS12, IP6K2, IPO5, IPPK, IRF2BP2, IRF4,
IRS1, IRS2, ITPK1, JAK1, KCND3, KCNJ9, KCNK1, KCTD10, KCTD5, KEAP1, KHSRP, KIF18B, KIF1B, KIF20B, KIF2C, KMT2D, KMT2E, KMT5A, KRT17, KRT18, KRT7, KRTAP19-3, LACTB, LARP1, LCE1E,
LCN1, LDLR, LETMD1, LIAS, LIPT1, LMNB1, LRRC3C, LSM10, LTAP1, LTB4R2, LUC7L2, LYZL4, MAFB, MARCHF5, MASP2, MATR3, MBD3L2, MBNL1, MCRS1, ME2, MEAF6, MED24, MED25, MEF2B, MEN1,
METTL23, MINDY1, MLX, MON2, MPPED1, MPV17L2, MRPL37, MRPL46, MSL1, MSRB1, MT1G, MTF1, MTHFD1, MTRF1L, MYO18A, NACA2, NAGLU, NAMPT, NAT16, NBPF15, NBPF6, NCOA4, NDUFAF7, NDUFB9, NDUFC1,
NDUFS3, NDUFS8, NEUROD2, NFATC2IP, NFKBIA, NFKBIB, NME2, NPC1L1, NPIPA5, NPIPB5, NPIPB6, NSMCE4A, NUP37, NUP50, NUP58, OAZ1, OGDH, OGFOD1, OR4A47, OR4N2, OR6C6, OR7G2, OR7G3, ORAI1, ORMDL3,
PAGR1, PAICS, PAXIP1, PBLD, PDE12, PDGFRA, PDZK1, PEX11B, PFAS, PFDN4, PI4KB, PIAS1, PLAC9, PLEKHM1, PLIN3, PMM2, PNRC2, POC1A, POLE3, POU2AF1, PPCDC, PPIAL4D, PPP1R14B, PPP4R3A, PPP6R3,
PRAMEF17, PRDM1, PRKAR1A, PRODH2, PRPF39, PRR22, PSMD9, PSPC1, PTMA, RABEPK, RANBP9, RBM15, RBSN, RBX1, RC3H1, RELA, RFFL, RNF115, RNF215, RREB1, SACK1C, SAXO6, SCNM1, SEC23B, SET,
SETD1B, SGCE, SH3BP1, SH3GL1, SLC11A2, SLC20A2, SLC22A8, SLC25A1, SLC25A28, SLC2A1, SLC33A1, SLC35E3, SLC35G3, SLC3A2, SMAGP, SMCHD1, SNAP29, SNRPB2, SP1, SPAG5, SPAG8, SPDYE1, SPRING1, SRD5A3, SREBF1,
SREBF2, STAT2, STEAP3, STK11, STN1, STX4, SUDS3, SUN5, SUPT20H, SV2A, SYNGR1, SYT5, SYVN1, TADA1, TAF12, TAF6L, TBC1D28, TBC1D29P, TBP, TCF3, TDG, TECR, TFDP2, TIPARP, TIPRL,
TMED10, TMEM101, TMEM147, TMEM41B, TMX1, TNS2, TRAF2, TRMT10C, TRNP1, TSC2, TTC14, TVP23C, TWF1, TYMS, UBALD1, UBAP2L, UBE2G2, UBE2K, UBE2Q2P16, UBQLN1, UMPS, UQCR10, USE1, VKORC1L1, VPS16,
VPS45, VPS4B, VPS54, VPS8, WASHC3, WBP1L, WDR59, WDR83, WDR83OS, YME1L1, YTHDF2, ZBTB7A, ZC3H11A, ZC3H13, ZNF133, ZNF174, ZNF273, ZNF367, ZNF609, ZNF688, ZNF816
